regulation of protein heterodimerization activity
Homo sapiens, Harmonizome dataset GO Biological Process Annotations 2015

Any process that modulates the frequency, rate or extent of protein heterodimerization, interacting selectively with a nonidentical protein to form a heterodimer. (Gene Ontology, GO_0043497)

Link: http://amigo.geneontology.org/amigo/term/GO:0043497
Set type: biological process

Genes (7):
BAX, DAB2IP, BAK1, BCL2, CDC42, CDON, NRG1
